# GOBP_NEGATIVE_REGULATION_OF_STEM_CELL_PROLIFERATION

Organism: Homo sapiens
Source: MSigDB 2026.2.Hs, GO biological process

negative regulation of stem cell proliferation

Members (9):
FBLN1 TSC22D1 MIR181A2 MIR29B1 KDF1 MIR16-1 MIR221 FERMT1 MIR222

Exact source: GO:2000647
